Organism: Homo sapiens
Source: ChEA3 tissue library, hematopoietic
Content: genes co-expressed with the factor in samples of this tissue

Co-expressed genes (300):
RP11-312P21.2, TRBV10-2, AADACL2, KCTD9P1, RP11-71C5.2, RRP8, XXBAC-BPG170G13.31, RAC1P7, RP3-522J7.5, TAAR8, AC008746.10, RP11-346J10.2, TMEM256P1, AC004006.2, UCP1, RP11-402G3.6, AC254560.1, RP11-476C8.2, RP11-1174L13.2, ZNF781, OR6C1, CTC-311G1.1, IGSF10, AKR1C8, ELOCP18,
AC254788.1, SPRYD7, YIPF6, RP11-361A23.2, SMG7, KB-67B5.12, ACKR2, RBMS3, NHLRC2, PTPRH, RP5-905H7.7, RGS17P1, HMGN2P24, NEK9, CASD1, NAPB, ARID3C, IFT172, ANKRD36P1, CIMAP2, POLR3C, PHC3, MAP1LC3BP1, RPL36P16, CTD-2022H16.1,
TRIM60P18, MAP1LC3B, XXYAC-YRM2136_A.2, ERC2, CTC-338M12.13, FBXL20, RNFT1, ZNF799, DPEP2, PFKFB2, PAQR3, CBX3P2, SFR1P1, ABHD13, ZFP90, DEFB122, HNRNPH1, TPK1, CH17-39B16.5, AC006033.22, TOMM20P1, NEURL2, TIMM17A, STRN3, SRSF3,
BCKDHB, RP11-175P13.3, SVOPL, KCNH1, ASXL1, ABC7-42391500H16.4, TRBV27, RP11-23E10.4, RP13-150K15.1, CH17-260O16.1, SS18, DNAJC19P5, RPL31P47, PACC1, CEMP1, ZNF430, PIAS2, AP000295.9, GALR2, VPS45, MKRN4P, SOX4, RP11-528A4.3, EFR3A, RP11-234A1.1,
NPFFR2, MLPH, CEP83, RIPK4, SEC24A, CTD-2128F4.1, PDCL3, FNDC8, MIMS1, RERG, BTN3A1, DNAH7, RGS1, USP42, NF1P2, ADHFE1, RP11-217F16.1, TMEM35A, AC131263.1, OR10V3P, FFAR4, TAC4, NUP88, TPTE2P6, RP11-453E17.4,
MLF1, LDB2, KCTD9, NFX1, MRAP, RP11-584P21.4, SLC30A2, NPFFR1, RP11-342M1.6, Z97634.3, PSCA, AC096553.5, GS1-114I9.3, RP11-445P17.5, SAMD5, RP1-76C18.1, SESTD1, IGSF1, NDUFA5, RSF1, STK33P1, NUP98, AP1B1P2, AC009950.1, S100Z,
RO60, EIF2S1, ZSCAN10, NOTO, SLC17A5, MINDY2, DIP2B, AC010967.1, NVL, RP11-449H3.3, SEPTIN4, NDUFA5P1, RP11-492D6.3, TJAP1, ZNF264, PNPLA5, GMCL1, ZNF594, MRLN, RP11-182N22.7, NRAS, KCNC2, CTD-2521M24.13, HMCN2, HNRNPH1P2,
CNEP1R1, RP11-613H2.2, ZNF268, PHACTR4, HRG, RCN2, TP53AIP1, PDCL3P6, KCMF1, ZFP30, TMEM256, ZNF823, GRAMD2A, SUPT3H, PSPC1, TCF23, C1orf210, OR51E2, RPL23AP66, CNOT9, ITM2BP1, PIGR, ZNF766, BMP7, MPV17L,
SLC28A2, IRAG2, STX5, C2orf15, AKR1D1, WNT10A, CRYZL1, RP1-52D1.1, DENND2A, FAM9B, INO80D, COX18, CCDC27, ZNF221, GABRR3, NANOGP1, C6orf62, RP1-101G11.2, MKRN9P, CHM, RP11-347H15.3, GGT6, CPA4, PAK4, PRPF3,
P2RX5-TAX1BP3, RP5-1119A7.11, ANKRD62, ZNF716, NPHS1, H4C16, COLEC11, LSM8, RP4-669P10.19, HTR1D, POLR3F, GS1-124K5.2, RNF103, STX2, DRD4, GTF2IRD2, GOLT1B, RP11-460E7.8, CHP2, IYD, ORMDL2, KCNJ16, SLC67A1, LLNLF-187D8.1, MC2R,
RP11-290L7.5, ADRA1A, RP11-339B9.1, ASPN, THBS3, PAN3, DNAJC18, AP002884.2, GUSBP2, ZNF25, ATXN7L3B, RP1-223H12.5, RP11-694O4.1, SAXO5, CNOT2, DPM3, DPF1, UFL1, AC024060.1, SLC29A4, TEX56P, RP11-33E24.3, TMEM33, LHFPL5, PTGIS,
IGHJ1, MOGAT3, GNGT1, GTF2IP7, NIPAL3, ARL8B, ADTRP, RP11-532L16.1, PHKG1, NRXN3, CHRNB3, OR7E106P, GOLGA4, ABCB5, ZNF843, PCMTD2, ARL15, AC008565.1, ASB4, WDSUB1, PROCR, VTI1A, HMGB1P39, FXYD7, OSR1

Transcription factor: ZNF254 (zinc finger protein 254)
